Organism: Homo sapiens
Source: Enrichr library lncHUB lncRNA Co-Expression
Set type: genes whose expression correlates most with the named gene across public RNA-seq samples
Resource: https://amp.pharm.mssm.edu/lnchub/

Genes (100):
AFAP1L2, AFF1, ARHGEF35, ARHGEF5, BBS12, BEND7, C16orf46, CAV2, CCDC148, CCDC191, CCDC28A, CDR2, CITED2, CLN5, COL4A3, CPQ, CPVL, CREB3L2, CREBRF, CRYBG3, CTAGE15, CTAGE4, CTAGE6, CTAGE8, CTAGE9,
DIO1, DIO2, DRC11, DRC4, DUOX1, DUOXA1, DYNC2LI1, FOXE1, FRMD4B, FSCN2, FZD1, GPRC5C, GPX3, GSAP, HHEX, HIRA, INPP5J, IPCEF1, IYD, KCNJ15, KCNJ16, KLHL36, LEKR1, LIPG, LPCAT2,
LRRC2, LURAP1, MARVELD2, MUC15, MYLIP, NMRK1, NPNT, OR2A1, OR2A14, OR2A25, OR2A4, OR2A42, OR2A7, OTOS, PAX8, PDE8B, PLA2R1, PLPP3, PPP1R13B, PPP1R14C, PPP1R21, RAB36, RAPGEF3, RBPMS, RGL3,
RIOX2, RSPH6A, SDC2, SIAE, SLC25A29, SLC26A4, SLC26A7, SORBS2, SPTLC3, SYNE2, TG, TMED4, TMEM243, TMEM245, TNFRSF11B, TPMT, TPO, TRMT9B, TSHR, TXNL1, WDSUB1, ZBED2, ZBTB4, ZNF19, ZNF804B

Set: OR2A1-AS1
